DNM2
Homo sapiens, miEAA, miRTarBase mature

microRNAs (22):
- hsa-miR-124-3p
- hsa-miR-130a-3p
- hsa-miR-3125
- hsa-miR-3150b-3p
- hsa-miR-3916
- hsa-miR-4436b-3p
- hsa-miR-4632-5p
- hsa-miR-4708-3p
- hsa-miR-4761-3p
- hsa-miR-4784
- hsa-miR-615-3p
- hsa-miR-665
- hsa-miR-6735-5p
- hsa-miR-6809-5p
- hsa-miR-6840-3p
- hsa-miR-6859-5p
- hsa-miR-6875-5p
- hsa-miR-6879-5p
- hsa-miR-711
- hsa-miR-765
- hsa-miR-7843-5p
- hsa-miR-92a-3p
